microRNA set: GO0048741 skeletal muscle fiber development
Species: Homo sapiens
Database: miEAA, miRWalk GO mature

microRNAs (26):
hsa-miR-149-5p hsa-miR-93-5p hsa-miR-98-5p hsa-miR-99a-5p hsa-miR-1260b hsa-miR-195-5p hsa-miR-26b-5p hsa-miR-744-5p hsa-miR-92b-3p hsa-miR-155-5p hsa-miR-199a-3p hsa-miR-590-3p hsa-miR-196a-5p hsa-miR-324-5p hsa-miR-1-3p hsa-miR-124-3p hsa-miR-148b-3p hsa-miR-335-5p hsa-miR-210-3p hsa-let-7b-5p hsa-miR-877-5p hsa-miR-221-3p hsa-miR-484 hsa-miR-340-5p hsa-miR-92a-3p
hsa-let-7d-5p
